Gene list: TRAMETINIB DIMETHYL SULFOXIDE
Species: Homo sapiens
Database: Harmonizome dataset DGIdb Drug Targets 2026
Link: https://dgidb.org/results?searchType=drug&searchTerms=TRAMETINIB DIMETHYL SULFOXIDE
Set type: drug
Association: protein-drug associations by data aggregation and curation
Measurement: association by data aggregation

Genes (46):
- RASA1 (RAS p21 protein activator 1)
- ETV4 (ETS variant transcription factor 4)
- ETV5 (ETS variant transcription factor 5)
- ETV1 (ETS variant transcription factor 1)
- BRAF (B-Raf proto-oncogene, serine/threonine kinase)
- ATXN1L (ataxin 1 like)
- DDX43 (DEAD-box helicase 43)
- DUSP6 (dual specificity phosphatase 6)
- CIC (capicua transcriptional repressor)
- MAP2K1 (mitogen-activated protein kinase kinase 1)
- NRAS (NRAS proto-oncogene, GTPase)
- NF1 (neurofibromin 1)
- CDKN2A (cyclin dependent kinase inhibitor 2A)
- DNMT3A (DNA methyltransferase 3 alpha)
- ARAF (A-Raf proto-oncogene, serine/threonine kinase)
- MAP2K2 (mitogen-activated protein kinase kinase 2)
- HRAS (HRas proto-oncogene, GTPase)
- CSF3R (colony stimulating factor 3 receptor)
- KRAS (KRas proto-oncogene, GTPase)
- MAP2K5 (mitogen-activated protein kinase kinase 5)
- MAP2K6 (mitogen-activated protein kinase kinase 6)
- MAP2K3 (mitogen-activated protein kinase kinase 3)
- MAP2K7 (mitogen-activated protein kinase kinase 7)
- PRKCH (protein kinase C eta)
- MAP2K4 (mitogen-activated protein kinase kinase 4)
- VHL (von Hippel-Lindau tumor suppressor)
- APC (APC regulator of Wnt signaling pathway)
- EML4 (EMAP like 4)
- CTNNB1 (catenin beta 1)
- RB1 (RB transcriptional corepressor 1)
- RAF1 (Raf-1 proto-oncogene, serine/threonine kinase)
- FGFR2 (fibroblast growth factor receptor 2)
- PIK3CA (phosphatidylinositol-4,5-bisphosphate 3-kinase catalytic subunit alpha)
- ERBB3 (erb-b2 receptor tyrosine kinase 3)
- FLT3 (fms related receptor tyrosine kinase 3)
- PTEN (phosphatase and tensin homolog)
- ATM (ATM serine/threonine kinase)
- KIT (KIT proto-oncogene, receptor tyrosine kinase)
- ALK (ALK receptor tyrosine kinase)
- FGFR1 (fibroblast growth factor receptor 1)
- G6PD (glucose-6-phosphate dehydrogenase)
- RET (ret proto-oncogene)
- MET (MET proto-oncogene, receptor tyrosine kinase)
- ABL1 (ABL proto-oncogene 1, non-receptor tyrosine kinase)
- IDH1 (isocitrate dehydrogenase (NADP(+)) 1)
- TP53 (tumor protein p53)
